# calcified tendon

Organism: Mus musculus
Source: Mouse Genome Informatics, Mammalian Phenotype annotations of single-gene genotypes

pathologic deposition of calcium salts in the tendons

Genes whose perturbation gives this phenotype (5):
- Ank (progressive ankylosis): Ank<ank>/Ank<ank> PMID:7276519
- Atp7a (ATPase, copper transporting, alpha polypeptide): Atp7a<Mo-dp2>/Atp7a<+>
- Bmal1 (basic helix-loop-helix ARNT like 1): Bmal1<tm1Bra>/Bmal1<tm1Bra> PMID:15739187
- Cibar1 (CBY1 interacting BAR domain containing 1): Cibar1<tm1b(KOMP)Wtsi>/Cibar1<tm1b(KOMP)Wtsi> PMID:30395363
- Enpp1 (ectonucleotide pyrophosphatase/phosphodiesterase 1): Enpp1<m1Amgn>/Enpp1<m1Amgn> PMID:19419305

Further genes annotated to more specific terms (1):
Ids

Identifier: MP:0003198
Parent terms: is a abnormal tendon morphology
Child terms with annotated genes: calcified calcaneal tendon (3)
